Lymphoid cells in Adrenal
Homo sapiens, Enrichr library Descartes Cell Types and Tissue 2021

Set type: marker genes of a cell type
Resource: https://descartes.brotmanbaty.org/bbi/human-gene-expression-during-development/

Genes (177):
TEX12, CD52, CD244, SPIB, TMED11P, GZMA, PAX5, CD96, PCED1B-AS1, FCRL1, KLRF1, DUSP2, GPR171, LINC00426, BACH2, TMIGD2, IGHD, LAG3, ZNF831, SKAP1, NCR3, PSMA6P1, ZNF860, ICOS, IKZF2,
IL18RAP, PTPRCAP, FAM209A, CD79A, NCR1, SH2D1B, CD79B, TMEM154, ADGRG3, THEMIS, CD19, GPR55, IGLL1, SH2D1A, ACAP1, HLA-DOB, CST7, CD8A, TBC1D10C, FCRL2, CD247, IL32, SEPTIN1, S1PR5, SLFN5,
ADGRF4, TCL1A, ISG20, IL12RB2, BCAS1, CD160, TRAT1, SLFN12L, SIT1, GZMM, CRTAM, COL4A4, CRIP1, CD5, RASGRP1, NBPF13P, CYTIP, JCHAIN, EOMES, KLRC1, SELL, YBX1P2, IL2RG, RPS23P8, RNU6-238P,
BIRC3, CARD11, FCRLA, KLRK1, PRF1, IL7R, IRF4, ZNF550, ADAM8, IKZF3, SLAMF1, LINC00861, NKG7, IL2RA, CD3E, PYHIN1, TRDC, P2RX5, EDAR, GZMK, NTS, CCR6, ZAP70, LINC01192, XCL1,
SH2D2A, PLAAT4, LAX1, MATK, CD3G, RHOH, MYBL1, LCK, RUNX3, MYO1G, PLAC8, SLAMF7, NIBAN3, HSH2D, IGKC, UBASH3A, BTLA, CD27, LY9, YWHAH-AS1, KLRB1, KLRC4-KLRK1, MZB1, CD2, IRGM,
TRAF3IP3, GBP5, TTC16, SULT1B1, RNU6-817P, AGAP7P, GZMB, CD7, BLK, NOG, Y RNA, CD8B, NANOGNBP3, SNOU13, LTB, FCF1P1, TMEM52B, CCR7, SYTL1, TCF7, PTPN22, FCRL3, ITK, GPR18, CCDC88C,
GNLY, SPTSSB, PTGDR, TBX21, TRBC2, RN7SL443P, MS4A1, FCRL5, CD3D, GALNT3, ARPP21, SLAMF6, IGHM, KLHL14, GZMH, IL2RB, SYTL3, TIGIT, IFNG-AS1, MME-AS1, KLRC2, DTHD1, KLRC3, FCMR, CXCR5,
P2RY10, TRAC
